Organism: Xenopus tropicalis
Source: Gene Ontology annotations
Aspect: molecular function
Evidence codes: IBA biological aspect of ancestor

Genes annotated directly (1):
- nhej1 (non-homologous end joining factor 1): enables, IBA

GO term: DNA end binding
Binding to DNA ends exposed by the creation of double-strand breaks (DSBs).
Identifier: GO:0045027
Parent terms: is a DNA binding
